Gene set: CEP250
Species: Homo sapiens
Database: Enrichr library BioPlex 2017
Set type: proteins that physically interact with the named protein or belong to its complex
Resource: http://bioplex.hms.harvard.edu/

Genes (10):
BORCS6, CEP170, COG3, FAM167A, LZTFL1, MRGBP, NUP54, RALBP1, SGF29, SYNC
